# PMC9576445-IJG2022-9264555.nxml--Potential Targets Of hsa-miR-15b-5p AND hsa-miR-184 NOT hsa-miR-16-5p NR4A2

Organism: Homo sapiens
Source: Enrichr library Rummagene transcription factors
Set type: gene sets mined from supplementary tables of open-access papers
Resource: https://rummagene.com/

Genes (251):
WBP2, AUTS2, CBFA2T2, RNF213, EPB41L5, SLC2A3, SAMHD1, RPRD1B, CEP43, GPAT4, PHLDA1, ZNF507, EIF2AK2, NFASC, TTBK1, ORAI2, GABRA1, RAI14, FAM169A, SHC3, PTCD2, STX1B, INIP, TOR1AIP2, HAPLN1,
LSM11, REEP1, AMOTL2, EML1, SKA3, RPS6KA2, GABARAPL3, LRRC3B, KLRD1, CLVS1, TMEM235, OR10A6, GNA13, ZBTB4, DSTYK, SETD7, ADCY1, ENTPD6, DHFR, SFMBT2, RAB35, SPTLC2, TRAK1, CUX1, RUNX1T1,
PPT1, ARFGAP1, ADD2, IDE, PSMF1, ZBED3, MRTFB, KLHL18, RHBDL3, PI4K2A, USP47, NPY4R, ADPRHL1, FSD2, ZNF836, ERMAP, SEC24B, TAF1C, PITPNA, GUCY1A2, OTUD4, HTR4, ZNF142, LRCH3, DSE,
ZNF841, TMEM164, CD55, CNNM3, CDH19, NEMP2, SMAD4, BACE2, CECR2, TTC39A, B3GALNT1, TASOR, CCNYL2, MRPS5, TPD52, STRBP, EXOSC6, ZNF267, ZNF136, OTUD7A, SLC26A4, CCNYL1, ARHGEF3, XYLT1, DCAF7,
ZFP90, FAM204A, MLEC, KIF6, NPY4R2, PTGIS, QSOX1, YPEL5, MRPL19, KCNJ5, GABARAPL1, FAM107B, SEC22A, SLFN12L, VSIG4, PITPNB, SLC2A14, UVSSA, ZNF641, IGSF9B, ZNF605, NAT9, RNASE10, MBNL3, GAS7,
CALU, XRN1, ADO, KCNK5, EEIG2, SCIMP, KLHL7, SERF2, NCOA2, OPRD1, LDLRAD4, TSHZ2, SNX30, DNAJC10, ZNF639, NOP9, OR8D1, ADCYAP1R1, SIN3A, THAP2, MCTS1, PTCHD4, ADCY2, BMP7, HHIP,
ADNP, EIF4E3, LPP, HAPLN4, SLC28A3, MKLN1, AP4S1, CNTNAP5, CYB561D1, TBCD, NCAPH, VCPIP1, FAM131B, PDCD6IP, CERS3, PTDSS1, ALDH1L2, ZNF333, PGM2L1, PLEKHO2, SPECC1, CLUH, TMEM127, NFATC2, SRSF10,
SLFN12, KCNK10, PRPS1, DNAJC27, RUBCN, CTDP1, TMEM178B, RSBN1, SSBP2, DBNL, FBXO3, BMPR1A, CBX5, VMA21, APOL6, PRR11, HDAC9, MMS22L, STX3, LYSMD4, PRKAR2B, JAKMIP3, KCTD1, RBM48, PDP2,
MAPRE2, QKI, HNF4A, BNC2, CSNK1A1, WDR5B, DHFR2, PAG1, HIGD1A, ZHX3, MTO1, CTSO, CTBP2, ZNF276, ARNT2, RSPO3, EYA1, INHBC, ST6GALNAC3, OPA1, NBEAL1, MAPKAPK5, ELP2, RBBP4, CCL28,
LNPK, YTHDC1, PRICKLE1, CCNYL3, CELF2, SLC9B2, ZNF652, STK24, UBE2L6, TIPE3, UQCRB, FNTA, AFF2, PCDHA4, NHSL2, MRPL42, GPRIN3, TMCC2, PLCB3, SHTN1, APBB2, LMBR1, ARHGEF6, ZBTB37, BMP10,
MTERF4

Study: PMC9576445
